Organism: Sus scrofa
Source: Gene Ontology annotations
Aspect: biological process
Evidence codes: IEA electronic annotation

Genes annotated directly (1):
- PIGBOS1 (PIGB opposite strand 1): involved in, IEA

Further genes annotated to more specific terms (18):
UFL1 COPS5 TMBIM6 ERN1 BFAR HSPA5 ATF6B FICD AKT3 ATF6 WFS1 NCK1 PIK3R1 ATAD3A DDRGK1 SHISA5 PTPN1 BOK

GO term: regulation of endoplasmic reticulum unfolded protein response
Any process that modulates the frequency, rate or extent of endoplasmic reticulum unfolded protein response.
Identifier: GO:1900101
Synonyms: regulation of ER unfolded protein response; regulation of erUPR
Parent terms: is a regulation of intracellular signal transduction; is a regulation of response to endoplasmic reticulum stress
Regulates: regulates endoplasmic reticulum unfolded protein response
Child terms with annotated genes: negative regulation of endoplasmic reticulum unfolded protein response (11); positive regulation of endoplasmic reticulum unfolded protein response (5); regulation of ATF6-mediated unfolded protein response (3); regulation of IRE1-mediated unfolded protein response (7); regulation of PERK-mediated unfolded protein response (7)
